Set: Exercise-Induced Myoglobinuria
Species: Homo sapiens
Database: Harmonizome dataset DisGeNET Gene-Phenotype Associations
Description: Presence of myoglobin in the urine following exercise. (Human Phenotype Ontology, HP_0008305)
Link: https://www.disgenet.org/browser/0/1/0/C1845155
Set type: phenotype
Association: gene-phenotype associations curated from genetic association studies
Measurement: genetic association by data aggregation from genome-wide association and other genetic association studies

Genes (8):
STRN4, PHKA1, ACADL, PGK1, FKRP, PFKM, CRPPA, ACADVL
